# carotenoids

Organism: Homo sapiens
Source: Harmonizome dataset GeneRIF Biological Term Annotations
Set type: biological term
Association: gene-biological term associations from literature-supported statements describing functions of genes
Measurement: association by literature curation

Genes (9):
- ABCG5 (ATP binding cassette subfamily G member 5)
- ARMS2 (age-related maculopathy susceptibility 2)
- BCO1 (beta-carotene oxygenase 1)
- BCO2 (beta-carotene oxygenase 2)
- C3 (complement C3)
- CD36 (CD36 molecule (CD36 blood group))
- CFB (complement factor B)
- CFH (complement factor H)
- TNFSF10 (TNF superfamily member 10)
